Disease: Townes-Brocks Syndrome 2
Species: Homo sapiens
Database: Rat Genome Database disease ontology annotations
Identifier: DOID:9004070
Synonyms: DACT1-RELATED CONDITION; TBS2
Parent terms: is a Townes-Brocks syndrome
Evidence codes: IAGP association of genotype and phenotype

Genes annotated directly (1):
- DACT1 (dishevelled binding antagonist of beta catenin 1): IAGP from ClinVar; IAGP from OMIM; IAGP from ClinVar PMID:25741868; 1 more
